Organism: Mus musculus
Source: Enrichr library MGI Mammalian Phenotype Level 4 2024
Set type: genes associated with a phenotype
Resource: http://www.informatics.jax.org/

Genes (710):
Zscan10, Fgf10, Nmu, Zfyve19, Drd4, Shank1, Rasd2, Adcy5, Lox, Slc27a4, Syt7, Rfx7, Lmna, Gal3st1, Stxbp5l, Vsig4, Smn1, Kcnb2, Hdac4, Kcnt2, Trip13, Hmbs, Gpr101, Slitrk1, Tgm1,
Gdf15, Pawr, Gabra2, Dsg1a, Slc7a10, Hcn1, Fto, Foxb1, Efna5, Kash5, Lyz1, C1ql4, Pgap4, Nedd4, Rnd3, Cyp4x1, Dpf3, Fads1, Cx3cl1, Vdr, Lhx6, Cep19, Mpz, Npy2r, Zeb1,
Ldlr, Slc46a1, Wsb2, Afap1l2, Slc6a8, a, Zfp106, Mmut, Cdkl5, Cops4, Irx1, Zic2, Arhgap44, Ireb2, Cacna1a, Kpna2, Cyb5d2, Krt16, Sez6l, Cisd2, Itpkb, Drd3, Ikzf4, Cer1, Cnp,
Hif1an, M6pr, Rln3, Leprotl1, Gdf5, Slc6a4, Atp13a2, Syap1, Wfs1, Plp1, Foxo3, L1cam, Otc, Snorc, Camk4, Tgds, Ncf1, Grin2b, Sstr2, Lrrtm1, Stard10, Lrp12, Zdhhc16, Cbr3, Afg2b,
Arx, Dlgap2, Cntnap4, Scn8a, Mtm1, Sack1h, Alox8, Pnpla1, Cacna1c, Kat8, Rtn4r, Steap4, Alkbh7, Ncoa3, Alk, Kcnd3, Errfi1, Mysm1, Bltp1, Sigmar1, Ttbk1, Tmem79, Pdpr, Dtx1, Katnip,
Nbea, Unc5c, Pja1, Vipr1, Tent5a, Atp2b3, Mogat2, MIR199A2, Olfm2, Mecp2, Cyp17a1, Selenos, Mag, Wwtr1, Arhgef12, Scrn1, Atf3, Ubqln4, Snx6, Tnfrsf11b, Atxn1, Ppp1cc, Lrrc4b, Aebp1, Elk3,
Gstt1, Arid4a, Igf2bp1, Nhlh2, Actr3b, Cyp19a1, Gbx1, Acta1, Fndc3a, Slc18a2, Enho, Vps35, Lrrc17, Kif1a, Spred1, Pts, Slc4a10, Nucks1, Rnf25, Gjc2, Atox1, Pomc, Mboat2, Dbnl, Als2,
Xrcc5, Atp1a2, Fuca1, Rnf187, C3ORF84, INS, Kif6, Sod2, Gprc5b, Lnpep, Ghsr, Aqp1, Adipor1, P3h1, Slc39a8, Hprt1, Ski, Agl, Bpifa2, Ugt8a, Agtr2, Synpo, Slc22a3, Ccdc198, Krtap1-3,
Negr1, Pink1, Tsg101, Ier5l, Gatad2b, Klhdc2, Dennd6b, Kcnt1, Gnao1, Tox2, Npepps, Zfr2, Cnr1, Ppargc1a, Kdm1a, Trappc2l, Dock3, Rabgap1, Magel2, Hcn2, Ino80d, Pcsk1, Trim37, Atg4c, Pik3c2a,
Neurog2, Ttc19, Trip11, Tpgs2, Il1r1, Gk, Cacna1i, Cavin1, TAAR8, Zbtb5, Reln, Lama2, Sec11c, Cpeb3, Gstm1, Ank3, Mmd, Tiam1, Cyp7a1, Bbs1, Strada, Bahcc1, Nedd4l, Zfp593, Ubr1,
Kdm3b, Lpar1, Col9a2, P3h2, Abcb11, Tmsb4x, Jam3, Bsx, Vps37d, Smpdl3b, Sv2c, Brd3, Fech, Sele, Clptm1l, Gnb1, Anapc7, Nisch, Copb2, Frem3, Dlg4, Cacnb4, Papolg, Trim39, P2rx2,
Pitx3, Slurp1, Gigyf2, Rgs7, Ogdhl, CHRFAM7A, Slc6a7, Ptpra, Insig1, Cbarp, Prdm8, Maoa, Selenom, Dyrk1b, Gpt2, Scube3, Park7, Plcb2, Psip1, Cherp, Atp6v0b, Decr1, Ctsa, Cnot7, Ciz1,
Prdm12, Mbp, Lmf1, Grid2, Hnrnph2, Stau1, Socs7, Agbl1, Arhgap24, MORC2, Cldn12, CYP2D6, Atp5mc3, Akap11, Lmod2, Pdcd6ip, Hmox1, Fzd1, Enah, Ptpn2, Foxj1, Ddit3, Wrnip1, Slit1, Nos3,
Lbr, Nrros, Ttr, U2surp, Rhoq, Clcn6, Rora, Ehmt1, Foxo6, Trarg1, Foxd2, Drd1, Il2ra, Adgrl2, Dnm2, Krtcap2, Gcgr, Ggt1, Apod, Eef1d, Gcg, Efr3b, Ank2, Slc7a8, Robo1,
Nrxn2, Mrpl41, Hcrt, Cers1, Ier3ip1, Trh, Lhfpl6, Msi2, Tk2, Oprm1, Rxfp3, Ndufv3, Gad2, Dnase1l2, Champ1, Ino80, Tnfrsf1b, Srgap3, Pank3, Drd2, Prf1, Ndufa1, Sox21, Gatm, Sgce,
Lsm1, Pllp, Hnmt, Grin1, Tubg1, Zic1, Vegfb, Cox7a2l, Ndufs1, Elovl5, Ap3s2, Syce1, Bckdk, Kl, Chst10, Wwp1, B4galnt4, Pank1, Mbd5, Dhx30, Vps13c, Zmym2, Bscl2, Dlx5, Trappc4,
Ndufs4, Fam135a, Lemd3, Shank3, Gcnt2, Fam20c, Khdrbs2, Rpe65, Pdlim5, Wee2, Htt, Atp1a3, Rnf10, Ddc, Grk5, Usp29, Id2, Gria2, Nr4a2, Clp1, Opa3, Dhcr7, Mkks, Coa5, Mcm2,
Med25, Slc1a1, Phf14, Arfgef1, Fgd5, Cenpx, Prnp, Pygm, Cyp11a1, C1qtnf1, Sun1, Vezt, Bmp6, Prg4, Vegfa, Atm, Unc5cl, Ids, Ntf3, Prss12, Cpap, App, Sstr1, Mipol1, Hip1,
Cyfip1, Atp7a, Slitrk6, Tmprss6, Ccdc141, Lrp5, Grm1, Sirt1, Maged1, Rxfp2, Atxn7, Coq8b, Npffr2, Clptm1, Mapk15, Bex1, Vgll4, Psap, Fgf21, Wwox, Cnot3, Aspa, Frmd6, Kif20a, THUMPD3-AS1,
Tle4, Pex2, Glb1, Nat8l, Foxp2, Dazap1, Stim1, Snap25, Cplx2, Mfng, Gpr37, Mmaa, Cep170b, Gabbr1, Tph2, Gpr82, Plcb4, Selp, Cntnap1, Ncoa2, Nodal, Sppl3, Ube2d3, Sod1, Tnf,
Cib3, Ngfr, Ldb3, Ube2a, Rsad2, Lyst, Plppr5, Hmga2, Lamtor4, Col1a1, Cabp1, Dbp, Ebf2, Piezo1, Serpina6, Bicc1, Ptma, Dync1h1, Spag17, Prox1, Acvr1c, Nucb1, Kcnf1, Adk, Gnas,
Smdt1, Neurod2, Ap1s2, Elmod1, Htra2, Tor1a, Sbspon, Npy5r, Ryr1, Xirp2, Caskin1, Lrfn4, Npy, Ube3a, Klk5, Tmco6, Tbx3, Rimkla, Saxo4, Cpe, Cdo1, Hrh3, Agpat2, Samd4, Grin3b,
Pcp4l1, Smap1, Ica1, Gtf2ird1, Tcf7l2, Esr2, Spr, Clcn1, Meis1, Ehf, Isca1, Hipk3, Prss35, Scnn1a, Pde10a, Gch1, Krtap17-1, Commd9, Gns, Nab2, Dnajc7, Atp5if1, Lep, Ccar2, Chst8,
Zdhhc13, Fubp1, Lats1, GULOP, Lepr, Bcs1l, Dnajc5, Fbxo2, Napb, Prex2, Npy1r, Ppp2r5c, Fmr1, Fbxo25, Pura, Chd8, Grin2d, Gaa, Mettl23, Ube3c, Hnrnpd, Prl3d1, Sez6, Pla2g6, Gdf10,
Prokr2, Cav1, Trappc9, Vps13a, Tmem74, Arl6ip5, Ccr8, Fa2h, Faah, Kif13a, Kcne1, Ptger1, Ndfip2, Dcaf11, Dll1, Eml1, Nfatc1, Popdc1, Neto2, Zyg11b, Crebbp, Bdnf, Abi2, Gars1, Nsun5, Adora2a,
Sgcg, Rnf115, Nup54, Cfi, Dguok, Gcdh, Tal2, Atp1b1, Coro1c, Hexb, Cacna2d1, Selenop, Nptn, Lipm, Egr2, Pdlim4, Eif2ak3, Slc6a2, Defb1, Mc3r, Zfp280d, Ccnb1ip1, Flnc, Pdyn, Zfp423,
Cmpk2, Ogg1, Cfap119, Clpp, Rbpjl, Npc1, Qki, Lgals3, Pmp22, Sparc, Chst3, Casp6, Kiss1r, Myg1, Enpp1, Rad18, Uchl5, Slc6a1, Arid1b, Pepd, Hgsnat, Sdhb, Mmp14, Selenon, Clcnka,
Htr2c, Sox14, Cacna1g, D630045J12Rik, Zfhx3, G0s2, Penk, Dst, Rab3il1, Mdga2, Dixdc1, Cyp27b1, Hydin, Rcan2, Pipox, Idua, Chrne, Cd81, Vcan, Iqsec3, Id4, Vipr2, Nars2, Nxn, Mras,
Acot13, Trank1, Tg, Mgll, Epdr1, Ppargc1b, Coq9, Neb, Ethe1

Set: Decreased Locomotor Activity MP:0001402
